Set: EGF
Organism: Homo sapiens
Source: Enrichr library Pfam Domains 2019
Set type: genes whose proteins contain a domain or belong to a family
Resource: https://pfam.xfam.org/

Genes (67):
AGRN, BCAN, CELSR1, CELSR2, CELSR3, CRB1, CRB2, CUBN, DLK1, DLK2, DLL1, DLL3, DLL4, DNER, EDIL3, EGF, EGFL8, EGFLAM, EYS, F10, F12, F7, F9, FAT1, FAT2,
FBLN7, HABP2, HBEGF, HEG1, HGFAC, HSPG2, JAG1, JAG2, LRP1B, LTBP2, MALRD1, MEP1A, MFGE8, MMRN1, NCAN, NOTCH1, NOTCH2, NOTCH2NLA, NOTCH2NLB, NOTCH2NLC, NOTCH3, NOTCH4, NRG1, NRG4, NRXN1,
NRXN3, PAMR1, PLAT, PROC, PROS1, PROZ, PTGS1, PTGS2, SELE, SLIT1, SLIT2, SLIT3, SNED1, SVEP1, VASN, VCAN, VWA2
